Organism: Gallus gallus
Source: Gene Ontology annotations
Aspect: biological process
Evidence codes: IEA electronic annotation

Genes annotated directly (2):
- PINK1 (PTEN induced putative kinase 1): involved in, IEA
- PARK7 (Parkinsonism associated deglycase): involved in, IEA

GO term: negative regulation of hydrogen peroxide-induced neuron intrinsic apoptotic signaling pathway
Any process that stops, prevents or reduces the frequency, rate or extent of a hydrogen peroxide-induced neuron intrinsic apoptotic signaling pathway.
Identifier: GO:1903384
Synonyms: down regulation of H2O2-induced neuron intrinsic apoptotic signaling pathway; down regulation of neuron intrinsic apoptotic signaling pathway in response to H2O2; down regulation of neuron intrinsic apoptotic signaling pathway in response to hydrogen peroxide; down-regulation of H2O2-induced neuron intrinsic apoptotic signaling pathway; down-regulation of neuron intrinsic apoptotic signaling pathway in response to H2O2; down-regulation of neuron intrinsic apoptotic signaling pathway in response to hydrogen peroxide
Parent terms: is a negative regulation of oxidative stress-induced neuron intrinsic apoptotic signaling pathway; is a regulation of hydrogen peroxide-induced neuron intrinsic apoptotic signaling pathway; is a negative regulation of intrinsic apoptotic signaling pathway in response to hydrogen peroxide
Regulates: negatively regulates neuron intrinsic apoptotic signaling pathway in response to hydrogen peroxide
